GO term: vascular endothelial growth factor receptor signaling pathway
Species: Xenopus tropicalis
Database: Gene Ontology annotations
Description: The series of molecular signals initiated by a ligand binding to a vascular endothelial growth factor receptor (VEGFR) on the surface of the target cell, and ending with the regulation of a downstream cellular process, e.g. transcription.
Identifier: GO:0048010
Synonyms: VEGF receptor signaling pathway; VEGF receptor signalling pathway; VEGFR signaling pathway
Parent terms: is a cell surface receptor protein tyrosine kinase signaling pathway
Aspect: biological process
Evidence codes: IBA biological aspect of ancestor; IEA electronic annotation

Genes annotated directly (2):
- kdr (kinase insert domain receptor): acts upstream of or within, IEA
- flt1 (fms-related tyrosine kinase 1): acts upstream of or within, IEA

Genes annotated directly: involved in, IBA (5):
- flt4 (fms related tyrosine kinase 4)
- nrp1 (neuropilin 1)
- vegfa (vascular endothelial growth factor A)
- vegfb (vascular endothelial growth factor B)
- vegfd (vascular endothelial growth factor D)
